Tangier disease
Mus musculus, Alliance of Genome Resources disease annotations

A hypolipoproteinemia that is characterized by markedly reduced levels of plasma high density lipoproteins resulting in tissue accumulation of cholesterol esters and that has material basis in homozygous or compound heterozygous mutation in the ABCA1 gene on chromosome 9q31.

Identifier: DOID:1388
Synonyms: A-alphalipoprotein neuropathies; A-alphalipoprotein Neuropathy; Alpha High Density Lipoprotein Deficiency Disease; analphalipoproteinemia; Analphalipoproteinemias; Cholesterol Thesaurismoses
Parent terms: is a polyneuropathy; is a Hypoalphalipoproteinemias
Evidence codes: IEA electronic annotation; TAS traceable author statement

Associated genes (1):
- Abca1 (ATP-binding cassette, sub-family A member 1): implicated, TAS (Abca1<tm1Jdm>) PMID:10760292; TAS (Abca1<tm1Wpfl>) PMID:10980140; TAS (Abca1<tm1Jp>) PMID:15841208; 2 more | implicated via orthology, IEA based on ABCA1 (Hsa)
